Gene list: respiratory chain complex IV assembly
Species: Homo sapiens
Database: Harmonizome dataset GO Biological Process Annotations 2023
Description: The aggregation, arrangement and bonding together of a set of components to form respiratory chain complex IV (also known as cytochrome c oxidase), the terminal member of the respiratory chain of the mitochondrion and some aerobic bacteria. Cytochrome c oxidases are multi-subunit enzymes containing from 13 subunits in the mammalian mitochondrial form to 3-4 subunits in the bacterial forms. (Gene Ontology, GO_0008535)
Link: http://amigo.geneontology.org/amigo/term/GO_0008535
Set type: biological process
Association: gene-biological process associations from curated gene annotations
Measurement: association by literature curation

Genes (27):
- BCS1L (BCS1 ubiquinol-cytochrome c reductase complex chaperone)
- COA1 (cytochrome c oxidase assembly factor 1)
- COA3 (cytochrome c oxidase assembly factor 3)
- COA5 (cytochrome c oxidase assembly factor 5)
- COA6 (cytochrome c oxidase assembly factor 6)
- COA8 (cytochrome c oxidase assembly factor 8)
- COX10 (cytochrome c oxidase assembly factor heme A:farnesyltransferase COX10)
- COX14 (cytochrome c oxidase assembly factor COX14)
- COX15 (cytochrome c oxidase assembly factor COX15)
- COX16 (cytochrome c oxidase assembly factor COX16)
- COX17 (cytochrome c oxidase copper chaperone COX17)
- COX18 (cytochrome c oxidase assembly factor COX18)
- COX19 (cytochrome c oxidase assembly factor COX19)
- COX20 (cytochrome c oxidase assembly factor COX20)
- FASTKD3 (FASTK mitochondrial RNA regulator 3)
- PET100 (PET100 cytochrome c oxidase chaperone)
- PET117 (PET117 cytochrome c oxidase chaperone)
- SCO1 (synthesis of cytochrome C oxidase 1)
- SCO2 (synthesis of cytochrome C oxidase 2)
- SLC25A46 (solute carrier family 25 member 46)
- SMIM20 (small integral membrane protein 20)
- STMP1 (short transmembrane mitochondrial protein 1)
- SURF1 (SURF1 cytochrome c oxidase assembly factor)
- TIMM21 (translocase of inner mitochondrial membrane 21)
- TMEM223 (transmembrane protein 223)
- UQCC5 (ubiquinol-cytochrome c reductase complex assembly factor 5)
- UQCC6 (ubiquinol-cytochrome c reductase complex assembly factor 6)
